cognition
Mus musculus, miEAA, miRPathDB GO Biological process mature

microRNAs (3):
mmu-miR-568, mmu-miR-16-5p, mmu-miR-1948-3p
